# peptidyl-lysine dimethylation

Organism: Rattus norvegicus
Source: Gene Ontology annotations
Aspect: biological process
Evidence codes: ISS sequence or structural similarity

The methylation of peptidyl-lysine to form peptidyl-N6,N6-dimethyl-L-lysine.

Genes annotated directly (1):
- Smyd2 (SET and MYND domain containing 2): involved in, ISS

Identifier: GO:0018027
Parent terms: is a peptidyl-lysine methylation
